Disease: oculoectodermal syndrome
Species: Rattus norvegicus
Database: Alliance of Genome Resources disease annotations
Description: An ectodermal dysplasia characterized by epibulbar dermoids and aplasia cutis congenita that has material basis in somatic mosaic mutation in the KRAS gene on chromosome 12p12.1.
Identifier: DOID:0111705
Synonyms: aplasia cutis congenita-epibulbar dermoids syndrome; Aplasia Cutis Congenita with Epibulbar Dermoids; oculoectodermal syndrome, somatic; OES; Toriello-Lacassie-Droste syndrome
Parent terms: is a ectodermal dysplasia; is a dermoid cyst
Evidence codes: IEA electronic annotation

Associated genes (1):
- Kras (KRAS proto-oncogene, GTPase): implicated via orthology, IEA based on KRAS (Hsa)
